Organism: Homo sapiens
Source: PathWhiz, Enrichment Map gene sets

Genes (16):
- DNAJB11 (DnaJ heat shock protein family (Hsp40) member B11)
- SDF2L1 (stromal cell derived factor 2 like 1)
- PDIA4 (protein disulfide isomerase family A member 4)
- CYP2B6 (cytochrome P450 family 2 subfamily B member 6)
- PDIA6 (protein disulfide isomerase family A member 6)
- UGT1A1 (UDP glucuronosyltransferase family 1 member A1)
- ERP29 (endoplasmic reticulum protein 29)
- CYP2C9 (cytochrome P450 family 2 subfamily C member 9)
- CYP3A4 (cytochrome P450 family 3 subfamily A member 4)
- PPIB (peptidylprolyl isomerase B)
- PDIA2 (protein disulfide isomerase family A member 2)
- HSP90B1 (heat shock protein 90 beta family member 1)
- HSPA5 (heat shock protein family A (Hsp70) member 5)
- UGT1A9 (UDP glucuronosyltransferase family 1 member A9)
- CYP2C8 (cytochrome P450 family 2 subfamily C member 8)
- HYOU1 (hypoxia up-regulated 1)

Pathway: Sorafenib Metabolism Pathway
Identifier: PW000624
